# notum cell fate specification

Organism: Drosophila melanogaster
Source: Gene Ontology annotations
Aspect: biological process
Evidence codes: IMP mutant phenotype

The process in which a cell in the larval wing imaginal disc becomes capable of differentiating autonomously into a notum cell, if left in its normal environment.

Genes annotated directly (5):
- tup (tailup): involved in, IMP PMID:17409113
- ara (araucan): involved in, IMP PMID:10995384
- vn (vein): involved in, IMP PMID:10995384
- Egfr (Epidermal growth factor receptor): involved in, IMP PMID:10995384
- salm (spalt major): involved in, IMP PMID:19298807

Identifier: GO:0035310
Parent terms: is a cell fate specification involved in pattern specification; part of wing and notum subfield formation
